# Familial partial paralysis

Organism: Homo sapiens
Source: Enrichr library Rare Diseases AutoRIF ARCHS4 Predictions
Set type: genes associated with a disease
Resource: https://amp.pharm.mssm.edu/geneshot/

Genes (200):
ABCA2, ABR, AC255361.1, ACADVL, ACAP3, ACO2, ADD1, AGAP3, AGPAT3, AKT1, ALDH4A1, ANAPC2, ARFGAP1, ARHGEF10L, ARHGEF11, ARHGEF25, ARL8A, ASPNAT, ATG9A, ATN1, ATP1A3, ATP2A2, ATRN, ATXN7L3, BAG6,
BCL2L2, BIN1, BOK, BTBD2, CALM3, CAMKK2, CAMTA2, CBX7, CD81, CDC42BPB, CDK18, CENPB, CEP170B, CHMP4B, CIC, CLCN7, CLIP2, CLPTM1, CLSTN3, CLUH, COBL, CRAT, CTIF, DAB2IP, DCTN1,
DGCR2, DGKZ, DIRAS1, DLG4, DNAJB2, DNAJC5, DVL1, DYNLL2, ENTPD6, ESRRA, FAM168A, FAM168B, FOXO4, GAA, GAK, GAS7, GDI1, GGT7, GIT1, GLUD1, GNB1, GRINA, H6PD, HCN2, HDAC5,
HHATL, IGSF8, ILRUN, INF2, INPPL1, INTS1, IQSEC1, ITPK1, KCTD2, KIF1C, KLC2, LDHD, LGI3, LRP1, LYNX1, MAN2C1, MAOB, MAP3K10, MAP4, MAP7D1, MAPK8IP3, MAPKAPK2, MAPRE3, MEF2D, MEGF8,
MFN2, MIB2, MINK1, MOGS, MPRIP, MTSS2, MYO18A, NACC2, NCDN, NCOR2, NCS1, NDRG2, NDST1, NEURL4, NFE2L1, NOMO1, NOP9, NUCB1, OGDH, OGFR, PACS2, PC, PI4KA, PIP5K1C, PKD1,
PLEKHM2, PNPLA6, PPP1R12C, PPP1R9B, PPP2R5B, PPP3R1, PPP6R2, PRKACA, PRRC2A, PTPA, PTPN23, RAB5B, RALGDS, RAP1GAP, RAPGEF1, REXO1, RP11-958N24.1, RP5-1187M17.10, RUSF1, RXRA, S100A1, SBF1, SCAF1, SCN1B, SDF4,
SEPTIN5, SGSM2, SH3GLB2, SHISA4, SIN3B, SIRPA, SKI, SLC12A4, SLC25A23, SMG5, SNPH, SNRNP70, SNTA1, SORT1, SPTAN1, SPTBN1, SREBF2, SUPT6H, SYNPO, TAOK2, TBC1D9B, TEF, THRA, TLE5, TMBIM1,
TMEM127, TMEM259, TMEM63B, TNK2, TNS2, TOLLIP, TOM1L2, TP53INP2, TPCN1, TPPP, TSPAN9, UPF1, USF2, USP19, WBP2, WDR81, WDTC1, YWHAG, ZBTB47, ZC3H7B, ZCCHC24, ZER1, ZNF358, ZNF865, ZSWIM8
